Organism: Homo sapiens
Source: DSigDB
Evidence: kinase inhibitor profiling, RBC panel

Targets (1):
- EGFR (epidermal growth factor receptor): 5.82% of control activity at 0.5uM

Compound: EGFR Inhibitor
